# actomyosin structure organization

Organism: Rattus norvegicus
Source: Gene Ontology annotations
Aspect: biological process
Evidence codes: IBA biological aspect of ancestor; IEA electronic annotation; IMP mutant phenotype; ISO sequence orthology; ISS sequence or structural similarity

A process that is carried out at the cellular level which results in the assembly, arrangement of constituent parts, or disassembly of cytoskeletal structures containing both actin and myosin or paramyosin. The myosin may be organized into filaments.

Genes annotated directly (13):
- Actc1 (actin, alpha, cardiac muscle 1): acts upstream of or within, ISO
- Cdc42bpa (CDC42 binding protein kinase alpha): involved in, IMP PMID:18854160; IBA; ISO
- Cdc42bpb (CDC42 binding protein kinase beta): involved in, IMP PMID:18854160; IBA; IEA; ISO
- Cdc42bpg (CDC42 binding protein kinase gamma): involved in, IBA
- Epb41l4b (erythrocyte membrane protein band 4.1 like 4B): acts upstream of or within, ISO | involved in, IBA
- Epb41l5 (erythrocyte membrane protein band 4.1 like 5): acts upstream of or within, ISO | involved in, IBA
- Lurap1 (leucine rich adaptor protein 1): involved in, IMP PMID:18854160
- Myh10 (myosin heavy chain 10): involved in, IBA; ISO
- Myh14 (myosin heavy chain 14): involved in, IEA; ISO
- Phactr1 (phosphatase and actin regulator 1): involved in, ISS; ISO
- Rock1 (Rho-associated coiled-coil containing protein kinase 1): involved in, IBA
- Rock2 (Rho-associated coiled-coil containing protein kinase 2): involved in, IBA
- Trpm7 (transient receptor potential cation channel, subfamily M, member 7): acts upstream of or within, ISO

Genes annotated directly: involved in, IEA (4):
Limch1 Cnn2 Cnn3 Cnn1

Genes annotated directly: involved in, ISO (5):
- Alkbh4 (alkB homolog 4, lysine demethylase)
- F11r (F11 receptor)
- Myh9 (myosin, heavy chain 9)
- Myo18a (myosin XVIIIa)
- Tjp1 (tight junction protein 1)

Further genes annotated to more specific terms (90):
- Acta1 (actin, alpha 1, skeletal muscle)
- Actg1 (actin, gamma 1)
- Actg1l1 (actin, gamma 1 like 1)
- Actn2 (actinin alpha 2)
- Adprhl1 (ADP-ribosylhydrolase like 1)
- Anlnl1 (anillin, actin binding protein-like 1)
- Arrb1 (arrestin, beta 1)
- Bmp10 (bone morphogenetic protein 10)
- Capn3 (calpain 3)
- Casq1 (calsequestrin 1)
- Casq2 (calsequestrin 2)
- Cfl2 (cofilin 2)
- Cflar (CASP8 and FADD-like apoptosis regulator)
- Csrp1 (cysteine and glycine-rich protein 1)
- Csrp2 (cysteine and glycine-rich protein 2)
- Csrp3 (cysteine and glycine rich protein 3)
- Cul3 (cullin 3)
- Dnm2 (dynamin 2)
- Eln (elastin)
- Fam171a1 (family with sequence similarity 171, member A1)
- Fhdc1 (FH2 domain containing 1)
- Fhod3 (formin homology 2 domain containing 3)
- Flii (FLII, actin remodeling protein)
- Flnc (filamin C)
- Gulp1 (GULP PTB domain containing engulfment adaptor 1)
- Iqgap2 (IQ motif containing GTPase activating protein 2)
- Iqgap3 (IQ motif containing GTPase activating protein 3)
- Itgb1 (integrin subunit beta 1)
- Itgb5 (integrin subunit beta 5)
- Kctd13 (potassium channel tetramerization domain containing 13)
- Klhl41 (kelch-like family member 41)
- Krt19 (keratin 19)
- Krt8 (keratin 8)
- Ldb3 (LIM domain binding 3)
- Lmod1 (leiomodin 1)
- Lmod2 (leiomodin 2)
- Lmod3 (leiomodin 3)
- Luzp1 (leucine zipper protein 1)
- Mybpc1 (myosin binding protein C1)
- Mybpc2 (myosin binding protein C2)
- Mybpc3 (myosin binding protein C3)
- Mybph (myosin binding protein H)
- Myh6 (myosin heavy chain 6)
- Myl2 (myosin light chain 2)
- Myl9 (myosin light chain 9)
- Mylk3 (myosin light chain kinase 3)
- Mylk4 (myosin light chain kinase family, member 4)
- Myom1 (myomesin 1)
- Myom2 (myomesin 2)
- Myom3 (myomesin 3)
- Myoz1 (myozenin 1)
- Myoz2 (myozenin 2)
- Mypn (myopalladin)
- Nebl (nebulette)
- Neurl2 (neuralized E3 ubiquitin protein ligase 2)
- Nkx2-5 (NK2 homeobox 5)
- Nrap (nebulin-related anchoring protein)
- Pdcd6ip (programmed cell death 6 interacting protein)
- Pdgfra (platelet derived growth factor receptor alpha)
- Pdgfrb (platelet derived growth factor receptor beta)
- Pdlim1 (PDZ and LIM domain 1)
- Pgm5 (phosphoglucomutase 5)
- Plec (plectin)
- Prkar1a (protein kinase cAMP-dependent type I regulatory subunit alpha)
- Prox1 (prospero homeobox 1)
- Ptk2b (protein tyrosine kinase 2 beta)
- Racgap1 (Rac GTPase-activating protein 1)
- RGD1565323 (similar to OTTMUSP00000000621)
- Rhoa (ras homolog family member A)
- Rtkn (rhotekin)
- Six4 (SIX homeobox 4)
- Sorbs1 (sorbin and SH3 domain containing 1)
- Spag6l (sperm associated antigen 6-like)
- Src (SRC proto-oncogene, non-receptor tyrosine kinase)
- Srf (serum response factor)
- Synpo2l (synaptopodin 2-like)
- Tcap (titin-cap)
- Tmod1 (tropomodulin 1)
- Tmod2 (tropomodulin 2)
- Tmod4 (tropomodulin 4)
- Tnfaip1 (TNF alpha induced protein 1)
- Tnnt1 (troponin T1, slow skeletal type)
- Tnnt2 (troponin T2, cardiac type)
- Tnnt3 (troponin T3, fast skeletal type)
- Tpm1 (tropomyosin 1)
- Ttn (titin)
- Wdr1 (WD repeat domain 1)
- Xirp1 (xin actin-binding repeat containing 1)
- Zeb2 (zinc finger E-box binding homeobox 2)
- Zyx (zyxin)

Identifier: GO:0031032
Synonyms: actomyosin organization; actomyosin structure organisation
Parent terms: is a actin cytoskeleton organization
Child terms with annotated genes: myofibril assembly (67); stress fiber assembly (21); actomyosin contractile ring organization (8); sarcomere organization (47); sarcomerogenesis (3)
